cortical microtubule
Drosophila melanogaster, Gene Ontology annotations

Arrays of microtubules underlying and connected to the plasma membrane in the cortical cytosol.

Identifier: GO:0055028
Parent terms: is a cytoplasmic microtubule; part of cortical microtubule cytoskeleton
Aspect: cellular component
Evidence codes: IDA direct assay

Genes annotated directly (3):
- tum (tumbleweed): colocalizes with, IDA PMID:16280552
- Klp10A (Kinesin-like protein at 10A): located in, IDA PMID:18250200
- alphaTub67C (alpha-Tubulin at 67C): located in, IDA PMID:25390693
